Organism: Homo sapiens
Source: Harmonizome dataset GeneRIF Biological Term Annotations
Set type: biological term
Association: gene-biological term associations from literature-supported statements describing functions of genes
Measurement: association by literature curation

Genes (10):
- BFAR (bifunctional apoptosis regulator)
- CYBA (cytochrome b-245 alpha chain)
- MPO (myeloperoxidase)
- MT2A (metallothionein 2A)
- NCF4 (neutrophil cytosolic factor 4)
- NPPB (natriuretic peptide B)
- RETN (resistin)
- SLC28A3 (solute carrier family 28 member 3)
- TNNI3 (troponin I3, cardiac type)
- UGT1A6 (UDP glucuronosyltransferase family 1 member A6)

Gene set: cardiotoxicity
